miR-10-5p
Homo sapiens, TargetScan Human 7.2

Method: predicted from conserved seed matches in 3' UTRs; 8mer sites are usually the strongest, then 7mer-m8 and 7mer-A1

Predicted targets whose best site is 7mer-a1 (59):
- ACTG1 (actin gamma 1)
- ANK3 (ankyrin 3)
- ANKRD12 (ankyrin repeat domain 12)
- ANXA7 (annexin A7)
- ARIH2 (ariadne RBR E3 ubiquitin protein ligase 2)
- BCL2L2 (BCL2 like 2)
- BICD2 (BICD cargo adaptor 2)
- BLZF1 (basic leucine zipper nuclear factor 1)
- C4orf54 (chromosome 4 open reading frame 54)
- CCDC71L (coiled-coil domain containing 71 like)
- CCNK (cyclin K)
- CDK6 (cyclin dependent kinase 6)
- CPNE2 (copine 2)
- CRK (CRK proto-oncogene, adaptor protein)
- DLEC1 (DLEC1 cilia and flagella associated protein)
- DLG5 (discs large MAGUK scaffold protein 5)
- DLGAP2 (DLG associated protein 2)
- E2F7 (E2F transcription factor 7)
- FAM76A (family with sequence similarity 76 member A)
- GATAD2A (GATA zinc finger domain containing 2A)
- GCLM (glutamate-cysteine ligase modifier subunit)
- GPCPD1 (glycerophosphocholine phosphodiesterase 1)
- HOXD10 (homeobox D10)
- HTT (huntingtin)
- INHBB (inhibin subunit beta B)
- KCNC3 (potassium voltage-gated channel subfamily C member 3)
- KLC2 (kinesin light chain 2)
- LCOR (ligand dependent nuclear receptor corepressor)
- LGALSL (galectin like)
- LRRFIP1 (LRR binding FLII interacting protein 1)
- MAP3K2 (mitogen-activated protein kinase kinase kinase 2)
- MLLT6 (MLLT6, PHD finger containing)
- MTF1 (metal regulatory transcription factor 1)
- NR2C2 (nuclear receptor subfamily 2 group C member 2)
- NR5A2 (nuclear receptor subfamily 5 group A member 2)
- NT5DC1 (5'-nucleotidase domain containing 1)
- NUP50 (nucleoporin 50)
- PAPOLA (poly(A) polymerase alpha)
- PDE7A (phosphodiesterase 7A)
- PRKAA2 (protein kinase AMP-activated catalytic subunit alpha 2)
- PTPN4 (protein tyrosine phosphatase non-receptor type 4)
- RHOBTB2 (Rho related BTB domain containing 2)
- RNF180 (ring finger protein 180)
- RYBP (RING1 and YY1 binding protein)
- SAMD14 (sterile alpha motif domain containing 14)
- SCARB2 (scavenger receptor class B member 2)
- SCN3A (sodium voltage-gated channel alpha subunit 3)
- SLC9A7 (solute carrier family 9 member A7)
- SPTY2D1 (SPT2 chromatin protein domain containing 1)
- ST6GALNAC6 (ST6 N-acetylgalactosaminide alpha-2,6-sialyltransferase 6)
- ST8SIA1 (ST8 alpha-N-acetyl-neuraminide alpha-2,8-sialyltransferase 1)
- STRN (striatin)
- TFAP2A (transcription factor AP-2 alpha)
- TMEM168 (transmembrane protein 168)
- TRIM66 (tripartite motif containing 66)
- VASH1 (vasohibin 1)
- WAPL (WAPL cohesin release factor)
- WBP11 (WW domain binding protein 11)
- ZNF280C (zinc finger protein 280C)

Predicted targets whose best site is 7mer-m8 (178):
AAK1, ADGRL1, AFF4, AGPAT3, AKAP2, ANKFY1, ARK2C, ARNT, ARRDC3, ATF2, BACH2, BAZ1B, BAZ2B, BCL2L14, BCL6, BCR, BSN, BTRC, CADM1, CALCR, CAMK2G, CASD1, CBX5, CDC6, CDH19,
CELF2, CELF6, CEP15, CHD6, CHL1, CLASP2, CLCN5, CNNM4, CNOT4, CNOT6, CNTNAP5, CSMD1, CTD-2267D19.3, CTDSPL, CTDSPL2, CTNNBIP1, CYTH1, DAZAP1, DOCK11, DORIP1, DPF2, DVL3, E2F3, ELAVL2, ELAVL3,
ELOVL6, EPHA4, EPHA5, EPHA8, FADS3, FBXO30, FKBP15, FLRT2, FNBP1L, FOSL2, FRS2, FXR2, FZD2, GABRB1, GALNT1, GATA3, GJA9, GOLGA3, GPR61, H3-3B, H3-5, HAS3, HNRNPK, HOXA1, IFFO2,
IGSF1, IL1RAPL1, INSYN2A, IRS1, JARID2, JCAD, KAT6B, KCTD17, KLHL29, L3MBTL3, LANCL1, LYVE1, MANEAL, MAP3K13, MAPRE1, MBD5, MCMBP, MED1, MIEF1, MTF2, MTMR3, MTSS2, MYCBP, MYT1L, NACC1,
NAV1, NCOA6, NEDD4, NFAT5, NFE2L1, NFIX, NONO, NPAS3, NUFIP2, OTUD7A, P3H1, PALM2, PALM2AKAP2, PDE4A, PEA15, PIK3CA, POLR3H, PPARGC1B, PRR15L, PRRT3, PTEN, PURB, PURG, RAP2A, RASAL2,
RASL10B, RBM27, RIMS2, SERPINE1, SERTAD4, SESN3, SH3D19, SHANK3, SHISA7, SLC25A1, SLC35G1, SLC38A2, SLC6A5, SMTNL2, SNX12, SON, SPAG9, SRSF1, SSX2IP, STARD13, STK35, SUFU, SUSD6, SVOP, TBC1D22B,
TBL1X, TENM2, TENT4B, TET2, THRA, TMEM121B, TMEM170B, TMEM183A, TMEM260, TPP2, TRPC1, TSPAN9, UBE2I, UNC5B, USB1, USF2, USP25, USP46, WDR26, WNK3, ZBTB43, ZDHHC18, ZDHHC21, ZFAND5, ZMYND11,
ZNF608, ZNF827, ZXDC

Predicted targets whose best site is 8mer (104):
AGO3, AHSA2P, AL035425.2, ALPL, ANK1, ARHGEF12, ARSJ, ATCAY, ATXN2, ATXN7, BBX, BCL2L11, BDNF, BEND3, BMP2K, CADM2, CAMK2B, CCDC88A, CEP350, CEP85L, CREB1, CRLF3, CSRNP3, DGKH, EBF2,
ELOVL2, EPHA2, ERGIC2, ERI3, ESRRG, FBXO28, FIGN, FLJ20373, FLT1, GABRB2, GATA6, GINS2, GTF2H1, HCN1, HDAC4, HOXA3, HOXB3, IGDCC4, INO80D, ITGB8, ITSN1, KCNA6, KCNH5, KCTD16, KIAA1549,
KLF11, KLF7, KLHDC10, KPNA5, KPNB1, LHFPL4, LIX1L, LRRC8B, MAP3K7, MAPKBP1, MDGA2, NCOR2, NFASC, NR4A3, NR6A1, ONECUT1, ONECUT2, PCDH10, PDE12, PEX5L, RB1CC1, RBMS3, RNF186, RORA, RORB,
RPRD1A, SDC1, SETD9, SLC6A19, SMAD2, SMAP1, SMURF1, SNX18, SOBP, TBX5, TFAP2C, TFRC, TGOLN2, TIAM1, TMEM132B, TMEM167B, TMOD1, TNRC6B, TRIM2, UBXN7, VIRMA, VWC2L, WNT9B, WWC2, XRN1,
ZBTB16, ZC2HC1C, ZNF202, ZNF367
